Organism: Homo sapiens
Source: Enrichr library Rare Diseases AutoRIF Gene Lists
Set type: genes associated with a disease
Resource: https://amp.pharm.mssm.edu/geneshot/

Genes (10):
ATP1A2, ATP1A3, COIL, DCN, GPI, GPRIN1, GRIN1, PRKN, THAP1, UBQLN4

Gene list: Dystonia 12
